# periventricular nodular heterotopia

Organism: Danio rerio
Source: Alliance of Genome Resources disease annotations
Evidence codes: IEA electronic annotation

A congenital nervous system abnormality characterized by non proper migration of neurons during the early development of the fetal brain.

Associated genes (2):
- arfgef2 (ARF guanine nucleotide exchange factor 2): implicated via orthology, IEA based on ARFGEF2 (Hsa)
- flna (filamin A, alpha (actin binding protein 280)): implicated via orthology, IEA based on FLNA (Hsa), Flna (Mmu), Flna (Rno)

Further genes annotated to more specific terms (4):
map1b, arf2b, nedd4l, arf1

Identifier: DOID:0050454
Synonyms: bilateral periventricular nodular heterotopia; BPNH; familial nodular heterotopia; familial nodular heterotopias; NHBP; Periventricular Heterotopia
Parent terms: is a congenital nervous system abnormality; is a Malformations of Cortical Development, Group II
Child terms with annotated genes: periventricular nodular heterotopia 8 (2); periventricular nodular heterotopia 9 (1); periventricular nodular heterotopia 7 (1)
